Organism: Homo sapiens
Source: TFLink, small- and large-scale evidence (part 2 of 4)

Targets, continued:
CRELD1, UVRAG, POLR2G, EML4, CCN6, CAMSAP2, TRMT2A, TAS1R1, NUP210, CHD4, TGFBR2, CCDC3, ARMC7, TFF2, SNRPD3, RBPJ, MANSC1, PNKD, IQANK1, GPX1, RPL11, ARHGEF2, MAST2, CCDC50, RPS27,
MYC, RBAK-RBAKDN, CDC23, SLC9D1, DIO3, ERCC5, CTSZ, WHR1, SPIDR, ERP44, RAD9A, GATAD2B, KRTCAP3, ZNF25, MT-CO1, ATP5PF, PCTP, ETFBKMT, ALG13, VPS26A, RNF139, TTBK1, RNF25, TPP2, ABRAXAS1,
IFT52, CARD16, CIRSR, BCL9L, SAMHD1, DNAJB2, ZBTB38, FAM3D, FKBP8, CLUL1, IL5RA, HDAC4, TNFAIP8, CCDC85A, MIX23, ZFP62, PARG, POPDC2, SCLY, DMRTC2, NPLOC4, CDCA5, PDCD2, NHERF2, DNAAF11,
PTPRA, UPP2, SIRT4, PARPBP, DGCR6L, NDUFS3, BCL2L2, MCF2L2, CPT1B, RTTN, TENT5A, ILF3, ASAP2, ACTN1, ABCC11, MRPL46, CFAP69, NR3C1, ABCC4, TMSB10, C1orf232, CAPN10, PPFIA1, DEPDC5, THBS3,
HCAR2, FBXW5, WDR46, NDFIP2, JMJD7, ANKRD24, ITSN1, VPS50, ZW10, DDIT4, DBNL, FLVCR1, CEP20, LPCAT3, EIF1, RTCA, LIFR, STXBP2, MYO19, NDUFA9, CCDC88A, SOCS7, SORD, DDX51, VDAC2,
DUSP14, MED29, PPRC1, NLRP6, INO80C, BICRA, P2RY13, KIAA0319, LSM2, SPNS1, PRDM10, KCNE2, SEMA4B, BLMH, CARINH, DYNC1I2, CRTC2, ECHDC1, GMFB, ANKS3, ACKR3, SPC24, HSPA6, ZBTB35, YBX1,
CDH26, SLC9A1, ENTPD7, LZTFL1, UGT2B7, PALB2, NEGR1, RPUSD2, CRIP3, CPQ, IPO7, MAP3K8, RHOF, PLA2G12A, DPP8, CFAP418, ARL2-SNX15, SLC25A23, GPHRB, SASS6, PRPSAP2, MTRES1, CHMP4C, FAR2, FBXO4,
GAK, CBFA2T3, EPS15L1, UBE2D2, GANC, HMGCR, MAPK1, UBAP2, MYL11, SCAMP5, KCTD13, PPP1R18, SERINC1, ATXN10, KRTCAP2, TMEM45A, RPAIN, TCF7L1, SIL1, PLEKHN1, UACA, DONSON, CHST12, TSPAN17, BANF1,
GSAP, PHOSPHO2, TMEM191C, JDP2, WDR6, AZI2, HSD11B1L, GLT8D1, GP1BA, TREX2, CCDC60, PKN3, GFER, FSTL3, VSIR, BCORL1, GIT2, CRTC1, DPCD, ZNF710, BMERB1, NLRC4, BNIP1, GPR158, CMTM3,
EPS8, EFCAB11, STOML2, EZR, HLA-A, TRIM3, ABHD14B, CARS2, GMDS, B9D2, GBP4, SRSF8, MMP7, PPIH, IFNG, TARS3, CNOT1, BPIFB1, BTRC, P2RX1, GMNN, GPIHBP1, IL6ST, RXRA, DAGLB,
GSTO1, STAM2, MIDN, PARD6A, URI1, TRMT61B, ADCY9, UCHL5, ZBTB22, CIAO3, TP53, ZNF585A, KRTAP10-5, DEDD2, PSMD1, SLAMF8, MARS1, ZNF649, WNT9A, TOLLIP, GABRB3, ADHFE1, RSPH3, PSPC1, PFDN2,
FAIM, CDK4, CRB3, BCCIP, HMGN1, JPT1, AAK1, DEF8, ALDH1B1, TTC32, GLG1, NOL7, ZNF7, LRRC32, TOX3, ZDHHC21, TGS1, CENPW, YLPM1, ST13, SDHAF3, EED, ARF6, RALBP1, SIAH2,
NUDT22, ANTXRL, TPRN, FRS2, ZNF133, WRN, PLEKHB1, ZNF844, PPM1J, GORASP2, SYT11, C8orf33, HMGN3, DTX4, MTR, TMEM105, TUT7, MRE11, ACER2, SLC25A28, ESYT1, EAF1, LIX1L, TIMM22, MCUB,
EIF4H, PIGX, MZT2A, RAD18, TEN1, DNAJC21, MPDU1, CAPN2, PIM3, CHST11, TMEM168, PRRC2A, NRF1, RNF20, DDX42, ACBD4, KCNB2, WDR7, USP18, ADAMTS14, NMB, CYP4B1, ZMYM6, CLASP2, ZNF321P,
YY1, ORAI1, MLLT3, WDR53, EIF3D, ZBTB14, PHTF2, LIN7B, DNAAF2, ANKRD44, GPHN, LILRA1, TTLL5, CHMP3, PGM2, ZSCAN25, ANKRD9, SLC35D4, ACACA, SRRM5, AAMP, ZNF611, CAPN1, RNF40, SIRPA,
RSRC1, SCG3, IRS2, RAD52, RGS20, CAPS2, C18orf32, POLN, TMEM147, SEZ6L2, ALOX12B, CPVL, C9orf72, DIS3, UTP3, KLC3, PSME4, TTC23L, EIF3F, KIF12, VIL1, LINC03040, MROH6, HNRNPH2, FSAF1,
KIAA1958, PROCR, ZBTB40, HINFP, LPGAT1, RMI2, RIOK2, MRPS12, DOLK, TRIP10, PHOSPHO1, LIPN, AHCYL2, SOWAHB, ZNF34, PELO, RAD51AP2, BRCC3, P2RY11, PTPMT1, RAP1GDS1, PCED1B, MOCS1, EEIG2, MAPKAPK3,
TMC4, RCN1, CCNL1, CCDC62, GYS1, DYNC1LI1, DYNLRB1, PPARA, CACFD1, GLI1, ZNF354C, ZBED8, PLAAT2, RAPGEFL1, NALCN, RTN4IP1, ATP6V1G2, NANP, SLC7A5, URM1, TSPAN33, STAU1, PINK1, LTBP1, RASA3,
CIT, PIK3R2, GOLIM4, NOL3, MPHOSPH8, SNX13, HNRNPA1, FASTKD3, TFPT, FOXF1, NDNF, ARL13B, REV1, SLC35E2A, TRMT1L, PRPF18, CHURC1, TIPE1, NHLRC3, SLC2A13, PBX2, FCAR, VMA22, RALGPS1, NUDT15,
CPLANE2, HNF1A, AFG1L, CBR1, SHMT1, RAB8B, LRRC49, RSAD1, AGBL2, SLC4A7, KLHL20, IL11RA, ARL15, CBLIF, SUFU, ARRDC4, LMAN2, RBM17, DNPEP, ATG2B, POLM, NFE2L2, TRIM31, ZNF324, ATP5IF1,
RNPEP, RNF43, RHBDD3, PARVB, RAD51D, COL13A1, SLC39A13, PSMA7, TMEM165, GSTCD, CCDC47, MMP28, MYO1G, GCDH, DCP2, SCP2, TTI1, ARL2, SS18L1, LRRC56, ZKSCAN1, FAM20B, CHRAC1, RAB23, FADS3,
PIEZO2, PWP1, NFATC1, CERCAM, EFHC1, GLDC, SEPTIN1, COA3, VTI1B, CLPSL2, TMEM86A, CASP6, CEP89, LIPA, SCAI, GBA2, CYTH4, MAN1A2, LPCAT4, C22orf39, PDGFB, ASNS, SZRD1, DOCK10, LIPG,
COG6, WDR70, ETV7, P2RX6, MFSD6, CISD2, FMO5, ATP11A, ATP5MF-PTCD1, CXCL11, LOC102724159, SGO2, SLC6A14, PTCD1, METTL3, RRP9, SGSH, ZNF672, TRIB1, PHRF1, LNPK, SPATS2, DHX34, KIAA0825, ZFAND1,
COL6A5, CEP63, NBN, HPCAL4, NOXA1, WBP11, KCNS1, ZFTRAF1, FRA10AC1, TYSND1, ARL5A, SLC39A2, SLC25A1, TM7SF2, PTX3, UBE2E3, TTLL13, ST3GAL4, UBLCP1, CWC27, ZNF837, OXR1, GPT2, SLC60A2, ADAMTSL5,
ERGIC2, ERI1, CDH17, THEM6, ZNF140, TJP1, VEPH1, CD84, INSR, MDH2, NETO2, GTF3C3, ARMC6, KCTD5, ERRFI1, RPS16, UBXN1, NSUN6, RWDD2A, ELOF1, MMRN2, ALDH18A1, GIPC2, TFDP2, IL1RAP,
BMP1, LAX1, OS9, ADGRA2, RBM11, PHYKPL, COPS7A, NDUFA12, RPS6KA2, NVL, ITGA6, GZF1, IRF8, SLCO2B1, DNAI4, ARL5B, MYPOP, ZNF787, RALGDS, TNK2, BRD1, FOXQ1, RAPGEF4, SLC41A1, TASL,
GLI4, APOL4, CREB1, RSBN1L, SSTR1, XPO6, NBDY, CTSO, NUGGC, PIMREG, CCNT1, ERICH1, PER1, GPR42, ZC3H12C, TSC1, SLC39A9, SAMD13, DZANK1, RUFY4, NSA2, RGL1, RPL15, COG1, TMEM92,
HSD17B4, RAC2, PTDSS1, LRRC20, HTR7, ABR, TTC9C, SUN1, UBAP1, IFI35, IKBKB, PRIM1, USPL1, TFB1M, HNRNPLL, TMCO4, YME1L1, STRADB, COL4A2, FIS1, EOLA1, TTC23, SLC43A3, ZNF79, NR4A2,
UMPS, POFUT1, SREK1, UTS2B, MRPS9, KCTD1, SECTM1, CCDC159, MPHOSPH10, PTPN3, TUBB2B, DACT1, SEC24C, TMEM201, BUD23, MNDA, APOBEC3C, CRK, MIR9-1HG, SYT12, ADAMTS15, PPIB, DUSP2, GPR155, TPRG1,
SEC16B, PGAP4, ATRNL1, KCTD15, CMIP, CCDC106, EBAG9, IQCB1, ELAPOR1, TMEM121B, LSS, SCAMP4, PSMD14, ZNF699, WASHC5, CALB2, BCKDK, SLC71A2, PDIA3, SLC38A1, IPMK, PRKAR2B, TGFBR3, CCDC8, TMEM9,
ZNF641, CAPNS2, ZMIZ1, DYNLT4, DNMT3A, EMILIN2, TSPO2, ATP11B, SPHK2, NUSAP1, HIGD1A, VMP1, CORO1C, ABAT, PIGU, COL1A1, LY6E, C1orf50, BPNT1, ZNF350, EMC2, GBF1, DNAJC8, NUDT18, RERE,
TOP2A, ZNF746, ALDH2, ZSWIM7, PARP12, INSIG1, PSMD7, ERV3-1, FBXO6, MEIS1, RBMX2, MEX3D, PARD3, TP53INP1, TIGD3, PSMB10, HACD3, TSPYL2, TAOK2, UNC50, NR4A3, CCDC117, CFAP298-TCP10L, IRF5, TMEM139,
LAMC2, PNISR, PPIL6, KRTAP9-2, FGF5, ATP1A3, ADRA1D, CCDC157, MORN1, CASTOR1, C17orf100, MAMSTR, CYB5R4, GPCPD1, IVNS1ABP, ACTR10, BRF1, GBP1, JKAMP, REPS2, RNF121, OCA2, PDGFA, UBE2F-SCLY, NEMP2,
TMEM200B, C14orf119, KHK, SPPL2A, CCL19, LRRN1, TRPV3, ACBD5, SSRP1, ZNF143, EMP3, DNAJC1, ZEB2, XTBD1, OTUB2, FAM161B, MAP2K6, VPS13B, NUP58, MED4, PTDSS2, CLDN23, SPDEF, TRAF2, SGO1,
ADAMTS17, SMN1, SHC3, NUP133, TMEM171, CD163L1, CSF1, APH1A, AGPS, TUFM, ANTXR1, ZNF276, RDH14, TRIM33, POLR3D, CCDC152, HEXD, UBR7, FIBP, ZBTB10, RPS27L, TNPO3, PRRC2B, RPS25, RCCD1,
PPP1R7, DHX36, PLK2, CNOT7, ZNF398, SURF4, SNTA1, STX19, AGPAT3, GFM2, MARK2, DGCR2, SMARCAD1, H2BC12, WDR59, PPP2R1A, CD209, APC, MOK, VAMP5, ECD, METTL21A, ZZZ3, TWF1, DISP2,
METTL23, ICA1, LAD1, NUCB1, DTNA, STXBP5, RNF225, SH2D3C, ALDOC, CASC3, OCIAD2, SYAP1, CIB1, TRBJ1-5, PAICS, CBX8, CHKB-CPT1B, IRX5, KLHDC1, CSGALNACT1, REL, PIP4K2B, PAM, SLC35A4, CDC7,
BPI, FZD6, FGFBP1, RYR2, FAM221B, TTC13, S100A4, FRK, CHD6, ODAPH, RNF183, CACNA2D4, TYK2, SFXN1, ALKBH4, IL1B, DHX8, COMMD10, MAF1, C2, DBP, SUPT7L, ASPH, KATNA1, PPP2R5B,
SDHAF2, VPS25, ESPL1, KCP, RILP, METTL26, ZNF77, TOR2A, TGIF2-RAB5IF, MZB1, NAPG, DNAJC24, SLFN11, CLNS1A, FCF1, TRA2B, CHIC1, ZNF524, DPH1, PHACTR1, PTCH1, STARD8, FGF9, POLR1H, KCTD11,
CNBP, BZW2, TRIB2, CCDC33, IL23A, OSBPL5, FAM89B, DHRS9, HEXIM2, SRFBP1, SETD1B, RPL22L1, SAC3D1, FAM120C, LUC7L3, QDPR, SOX9, MILR1, TNFRSF1B, CEP170B, TAF1B, RNF208, SPAST, RANBP1, ABCA1,
UQCC6, HSPE1-MOB4, PLS3, GINS2, SRGAP3, ZDHHC3, STXBP3, CBX4, CELSR1, UBE2H, HBZ, VTA1, ATP6V0A1, SEPTIN9, NHS, R3HCC1L, HNRNPH1, XAF1, FBXL13, ZCCHC4, DNAJC5, FYB1, NHSL3, DNAJB11, MTX1,
SRSF4, F11R, RBP1, PRKCB, ERO1B, REXO2, ZBTB21, RAB40C, MAT2A, CDK11B, ITGB1, DUSP6, RPS19, ELAVL1, RB1CC1, SIVA1, BAZ1A, ASAH2B, JUN, PSEN1, TNRC6B, DTNB, MED9, IQCC, ZNF35,
PHLPP2, PRR14, ERAP1, LRIG2, RRM2B, AP1G1, BTBD6, SMARCA5, C3orf86P, FBL, PDE4DIP, RTL8C, CNOT3, MYADM, ARHGAP4, LARP1, SLC35B2, TMEM187, PLAC8, RPL18A, KIN, PLEKHH3, EIF5A2, KRTAP5-7, TMEM182,
ALKBH6, TTYH1, ZNF37A, SMIM29, CCDC93, ZNF786, TIAM1, LDAF1, LRIF1, MAN1C1, TEAD1, MGST1, NAA40, TMEM65, KLK10, ZAP70, TEX264, ME3, NAPRT, SELENON, TMEM205, DRC8, ITGA3, CZIB, TP53I13,
GFOD1, GALE, SMIM8, UGP2, CCDC150, HES1, IKZF5, MROH1, SLC40A1, CYB561, SLC33A1, ZMYM3, RPS6KA4, NDUFA3, BRPF3, SLC30A10, PEX19, ZNF257, NIBAN3, VAMP3, NSUN7, NONO, MOSMO, EFHD1, NR2C2,
TMEM107, H2AC7, DNAAF10, SOX12, RPN1, TCP11L2, EEFSEC, RAB3A, CENPL, ADAM10, STXBP5L, TMCO1, CIRBP, MIEN1, KDM2A, CBLN3, SIGLECL1, SIKE1, FAM219A, NT5E, SPMIP4, LRRFIP1, RNF13, CDK5RAP1, RIPK1,
MAPRE1, DDX46, HMG20A, PCSK7, PPP1CB, FAM241A, ZNF189, PQBP1, MYH11, ARAF, TRIM65, FBXO17, DGKE, HOXA10, SLC35G1, DUS3L, ARHGEF18, TMEM125, ATM, ALKBH7, BHLHE41, DGUOK, RALY, SPATC1L, USP10,
STRN3, KRABD5, UBE2V1, LRRC23, GYG1, ACVR1B, RAB20, RAD1, TMCO6, SLC12A5, KANSL1, H2AC6, PDE8A, SRPK1, FER, UTP6, TMEM71, CIITA, NUP37, NSMCE4A, DCPS, WBP4, WNT11, CD55, TMEM135,
EPM2A, PRKAG2, ACBD3, OST4, RPL35A, TTC31, CCDC12, IL17B, WNK1, ELMOD2, CAPN12, SLX4, HOGA1, NFKBIB, CYTH2, VEGFB, TMEM216, GTF3C4, LBX2, VMA12, KCTD2, GPD1, PDE11A, DICER1, RPL10,
ZNHIT1, ZBP1, NOC3L, SLC22A4, ZKSCAN3, NOC4L, APOBEC3H, HMGB1, AJUBA, AAGAB, LRCH1, ANAPC4, PLEKHJ1, LGMN, TEX261, CDC42EP5, SCNM1, MESD, ZNFX1, EML3, GPKOW, TLR8, FBXL4, LCP1, ZNF804B,
ADAM28, IQGAP1, AKAP13, MITF, NQO1, PI4KB, OSBPL10, LYSMD4, HEG1, CDIP1, TLK2, MMP13, GPRC5A, FPR1, OAS3, CCL20, MGAT3, PITPNC1, HNF1B, MESP2, UIMC1, EXPH5, GUCD1, SLC35A2, MAP4K1,
CHURC1-FNTB, MVK, SNX16, ACP2, SNRNP35, ODC1, PRR36, AKAP8L, EYS, TNFRSF1A, VMA21, IL22RA1, CCDC137, SDE2, SERINC3, ANG, TIGD6, SYNGR2, EIF2B2, IRF6, POC1B, EPS8L2, CAGE1, SNAI1, ARL8B,
CTSK, PGGT1B, TNFRSF19, AVPI1, GTPBP10, TNS3, FBXO22, NEDD8, SAT2, MGST3, CLPX, FZD10, IL12A, TBC1D4, TBC1D9, CYP2E1, GPR132, ABHD8, MT-ND1, CHCHD6, OAZ3, DUSP8, FOXC1, FBXL5, PET100,
BBS7, BTBD16, CFAP20, DGKH, UBA52, PDE4D, RHEX, PRORP, EPRS1, EIF3L, SRBD1, ZNF480, LAT2, THG1L, RNF6, PPHLN1, RMND5B, PRXL2C, NPC1, MBOAT7, CCDC34, AGAP3, PRR14L, DDX1, C6orf52,
MSL1, PLEKHF2, ST3GAL2, PDE9A, ABCA7, PHYH, LGALS9, DGKQ, GABARAPL2, CENPO, TSLIG3C, AGFG1, RBFOX2, KHDC4, GET3, GRAMD1C, ZSCAN32, AP3S2, KISS1R, TNNC2, ZSCAN9, NFKBIL1, CTF1, SGF29, FBXW7,
ZNF841, C19orf25, ABHD5, TGOLN2, ELMO2, CMPK2, NUP214, MAZ, KDM1B, ING1, PRKN, ACADM, NDUFV2, BCL2L1, HDDC2, CASP5, ZNF879, SF3B2, SURF1, BIRC6, HARS1, PA2G4, RANBP9, ZNF24, GOSR1,
ZNF75D, SMIM7, AKT2, CAV1, TAF1D, SNX18, STX2, TMEM63B, PATL2, CAMK2D, PPA2, RAB11FIP3, CBX6, MSMP, HDHD5, PDCD4, KIAA1143, PDE1B, KIF22, DUS2, ZNF549, MTFMT, ZNF217, MRI1, UBR3,
MED14, SCARB1, ZNF33B, EVL, MIPEP, POMK, CCPG1, GSTO2, MMP25, COQ7, ZNF93, SACS, SAXO6, HAUS8, DOK3, ADGRG1, CNTROB, RHEB, LRBA, C1RL, TMEM145, PALM3, FTH1, CANT1, PI4KA,
UTRN, MOV10L1, ZNF91, MIS18A, WDR74, NCBP1, RNF10, USP42, GIMAP1, CCDC116, C15orf61, CNOT6, TMEM186, HBM, SNX2, GTPBP1, PEX2, PLAG1, ZNF74, ANKRD40CL, LETM1, ELAVL3, ANKIB1, STAT2, GPD2,
BEND6, ALG2, KDM4D, LRRC3, TRIM37, PAK1, TRMT61A, EMILIN1, WDR12, VKORC1, RBM8A, ABHD2, LNPEP, SCAND3, C1QL4, SBK3, PCYT2, TEF, H1-10, PCSK5, NHLRC2, ELOVL6, KDM2B, MSANTD3, SMCHD1,
CARD19, RNH1, ARHGAP10, TMA16, PLEKHG7, ANXA2R, TSPOAP1, HS3ST3A1, NDRG1, ISOC1, NAE1, NOXO1, TRDJ1, KIF2A, IL7R, RNF144B, PHKB, AIMP2, ACTRT3, IFNA2, POLR1A, SPACA6, GMCL1, MCOLN3, ACSBG2,
SP5, GPER1, SOCS1, CEMP1, HECW2, NEURL4, TNFSF13B, PARP1, NF2, LARP4, CCNC, SAP130, HIBCH, SNX6, VPS16, POLDIP3, IGSF9, INPP5D, CAMKK1, LPIN2, PTHLH, SPRED1, LPAR1, GMEB1, RTRAF,
BLACE, VKORC1L1, GOT1, TCTA, AMDHD2, GNB2, MISP3, CEP85L, SEMA4F, ADAM17, NDUFAF8, DGCR8, PTPDC1, PTBP2, TKFC, MRPL49, MAP4K5, SIX2, GAR1, ADH1C, MICAL3, ADGRG6, SH3YL1, ASB3, MTF2,
MRM1, SPAG9, TFRC, TICAM1, DNAI3, TADA1, IQGAP3, PGBD5, G2E3, UBE2J2, APC2, RECQL, SORBS3, LZTS3, THBS4, FERMT3, PEX11B, TFF1, GTF3C1, RGS9BP, COPZ1, F2RL1, RRAGA, METTL14, APOM,
ADAMTS10, THAP1, CFI, ANKEF1, RMDN2, ZNF691, MYD88, ANKRD7, SYCE1L, HTRA2, DORIP1, EBI3, VPS9D1, BMP2K, TNIP3, ARSJ, TIA1, PWWP2A, SENP7, ZNF592, DHX32, CLTB, CPSF3, RPL23, GPR32,
RABEPK, RUFY1, SOX21, ADRB1, GLCE, NAGLU, CARHSP1, ZC3H18, DELE1, PRSS22, AFTPH, KMT5B, PHKG2, HMGN5, ZNF274, CEACAM21, FBRS, TMT1B, RPL29, WDR41, HIGD2A, CD101, TBC1D13, LATS2, PRICKLE3,
UCP3, SIRT7, FMO4, RAB10, ZMYM4, IRF9, PKHD1, CYSLTR1, MCL1, GOLGA4, PCDH7, MAT1A, FHOD1, ZNF823, RMP64, HERC5, SUV39H2, GNB1, CERK, PRDX4, TJP3, MOSPD2, ZBTB1, ZNF653, DENND5B,
SCMH1, POLR2J3, METTL27, BATF, CAB39L, SLC35D2, CACNA2D1, BLTP3A, CPNE4, SAP30BP, KIFAP3, POM121, KLHL29, NCOR2, MTUS1, THAP2, ITPKA, PRMT5, SLC71A3P, BLNK, LYL1, SURF2, FLCN, DPP9, TENT5B,
KLC4, IGSF3, ZNF20, PKIB, ATP2A3, EIF4EBP3, VSIG10L, CABP4, PLEKHO2, ZNF142, COPS9, ANKDD1B, CXCL10, ARVCF, CCDC171, STPG1, PNKP, TENT4A, ITCH, MAP3K11, TBC1D10A, SGK3, YIPF4, DNAH11, APOA1,
RNF125, NCOA1, IRF3, VPS41, ARHGDIB, BLM, C1orf210, TRAPPC1, LRRC14, WNT7B, U2AF1L4, CLIC2, HSD17B12, ENGASE, NDUFB9, ZNF780B, POLR3B, MAEA, SRSF2, NME2, NIPA2, DDX39B, DEK, PFKFB2, UTP23,
SYT5, DDOST, SCO1, USP36, PDCL, PEX13, SMG8, EMB, ITGAE, ASXL2, ATAD1, HNRNPR, DMWD, TMEM259, MTA2, FGF2, BLVRA, ZBTB43, TNNT2, TP63, ZC3H11D, DHRS13, MRPL36, SEC63, SFSWAP,
GLS, GTF3C6, MACO1, KCNN3, CORO1B, EXOC3, ITSN2, MAB21L3, TSN, CDC50A, HAUS2, STK3, CTR9, MIGA2, DDR1, CDC25C, EPN1, IDE, RAB7A, FUBP3, ST6GALNAC2, HPF1, HMGN2, CERS5, DIAPH2,
JAML, ZNF804A, TWF2, SETD9, C6orf47, TRAIP, FAM227A, SLC30A5, WDR45B, PLTP, ZDHHC5, NTRK1, ZFP69, CBX1, EIF3A, ZNF776, TJAP1, GOLT1A, EFNB1, P2RY1, DECR2, AIDA, GSX2, POLR1E, DSTYK,
COX15, C3orf18, MMP8, AUP1, PSMB7, MORF4L2, CD63, CAMK2G, CBX5, WASL, CHD9, PLAGL2, CMSS1, CFAP20DC, SPIN2B, ANXA9, GLTP, ERI2, ECT2, CENPH, MTHFD1, KCTD6, MRPL50, BCS1L, DNAJC27,
MMP9, SLC16A6, UBE2T, NDUFA11, GSTM3, TTC8, DYRK3, FYTTD1, ADORA2B, SKAP1, PLBD2, PLA2G6, TRMT10C, FAM78A, SUMO3, COX7C, EZH1, CNNM4, WFDC2, PDZD8, CREB3, SECISBP2L, ERF, CPSF4, SON,
JSRP1, MCTP1, YJU2, DEPDC1, TMEM185B, GRK3, ZNF165, TNIK, SERPINB9, WNK4, CHRNG, ZHX2, SEC23IP, GRIP2, SPAAR, PRKAB1, FCN1, ECHS1, PNPLA3, IL15, UBE2N, CYSTM1, C1orf174, PHAX, PIN4,
PRUNE1, B3GNT3, LRRC58, TCEA2, PCYOX1, IGF1R, MUS81, RORC, SYT1, ZNF394, CAMK2N2, TOM1L1, SLC29A3, SGCE, HAX1, RAB39A, CHAF1A, NADK, PTPRU, ZNF646, MRPL58, TADA2B, KRT10, KDSR, EPAS1,
TM2D2, ARFRP1, YTHDF2, GRAMD2A, SLAIN2, NNMT, BOD1L1, PKD1, CASP3, ZNF44, CWC25, SEC23A, DBI, RENBP, RPS19BP1, MTRF1, LINC02914, ARHGAP24, CR1L, SLC7A11, RHOT2, CCSER1, LSM1, AMIGO3, POLR3H,
CSRP2, NME6, TMEM42, APBB1IP, IFT56, SNRPG, NINJ2, MTFR2, MICOS10-NBL1, CYB561D1, ELOB, SAFB2, H2AC20, BET1L, ZNHIT2, HMX3, TAP2, ZNF547, RALGPS2, ZFP36L1, FNTA, ATP6V1B2, TUT1, CYP11A1, DERA,
KSR2, SLC38A9, ANKHD1-EIF4EBP3, NLRX1, SLC52A3, ASPHD2, SRRM3, CEP95, HMCES, ISOC2, DDX50, PPA1, NDUFS5, MTHFD2, OAZ2, IFT80, SLC25A36, TFR2, STAT5A, EVA1B, ADGRG5, LILRB4, COX6C, DEGS1, PAQR3,
ARHGAP26, INTS6L, PTPRC, LIF, SRXN1, ST6GALNAC6, CCDC63, NASP, HYPK, ZNF749, WDR3, SRP9, NUP93, LRRC47, RPS8, THUMPD2, ZNF552, KHDC1, GALM, CCDC6, ZBTB25, KANK1, RAVER2, MBOAT4, PAK2,
ABCE1, ACO2, SKOR1, TMBIM6, SLC49A3, PPP4R1, ATP6V1C1, ELP3, SYNE4, ZNF621, SDCBP, DMXL2, ARHGAP19, KLF4, LRP12, SPATA6L, THNSL1, ILKAP, ZNF442, OTUD4, NPIPB2, CSRNP2, GJB3, NRM, CEACAM19,
KRT39, PLAU, HNRNPAB, DNASE2B, RBM48, SH3BGRL2, HPS4, GPI, CNIH2, ZFP90, LRRC40, SATL1, UBL4A, RPP14, RANBP17, RPS6, BCAN, CCL2, TANC1, ZFPM1, KCTD3, VAMP8, CYP1B1, SESN2, ITPRIP,
KLHL9, PDXP, DHX35, PARVA, ZC3H3, INO80D, OR2AT4, FBLN2, HNRNPM, WDR87, UBE2A, ABCC10, HOXA13, KRTAP2-4, TUBGCP6, PCGF5, PDLIM2, PRPF8, SGMS1, KLHL17, RARA, HDAC11, MBD5, C1orf226, CCDC28A-AS1,
MGAM2, SPMAP2L, NOC2L, CDPF1, CCDC149, IFT46, FBXL20, PRR15, CGB2, MRNIP, BMP8B, FBXO27, PRR3, ASAH1, ATG4A, GGA1, MAGT1, SRR, PMS2, ZBTB9, CCDC9, CRPPA, HCK, GAREM1, PCGF6,
MTFP1, HDGFL3, SERINC4, TANK, RCBTB2, MPND, PCDHGA12, MICOS13, DNASE1L1, PFKP, PKMYT1, LRRC1, TARS1, AMN1, SPSB1, CXorf58, SEPHS2, CXXC5, BSCL2, IFIT1, RTL8A, MSH2, LYPLA1, ADAMTS19, NCF2,
SCARA5, MAP3K10, MRPL18, SOD2, SPOCD1, PCSK9, KLHDC7A, CRADD, MON2, TBC1D12, REM1, HCAR1, SNX5, WDR82, CDIPT, DCP1A, BRD3OS, MIPOL1, PSAT1, PCSK4, SCGB2B2, CCDC71, ZFYVE21, CCDC148, MAP3K13,
FCHO1, DNAJC11, BAIAP2L2, PHTF1, ZNF420, CRIP1, WDR26, FIZ1, SRGAP2, TSPAN10, RGS2, HARS2, RNF130, PPP1R21, RAB11FIP4, BMP4, TNK1, RNF227, PTPRK, ZNF268, DCAF6, MS4A7, TCEANC, ABCB1, USP6NL,
USP16, NRBF2, PIP5K1A, SLC35B4, DLEU7, GPBP1L1, ULBP2, B3GALNT2, BRME1, DLC1, TNS2, RIMS2, FDX2, BTF3L4, SETD3, SUMO2, SUPT4H1, NCBP3, MTCH2, CNOT10, MVB12A, SUPT20H, FTSJ1, CD53, FKBP10,
SUCLG2, NUPR1, DLG1, MTMR4, METAP1D, CLDN6, CBX2, CDHR2, EPDR1, COX19, PRRT4, RAE1, TTC9B, NDE1, NFYA, JADE1, ANKZF1, SLC4A2, CTU1, LRIG3, NRIP1, JAK3, ZNF550, SH3PXD2B, DCAF15,
BCL9, UPF3B, EHBP1, DCUN1D5, SLC30A6, DBN1, HNRNPDL, CAPN8, CHMP7, GLCCI1, MBNL2, MT-ATP8, EFR3B, FAM156A, RNASEK-C17orf49, FLNC, CCDC125, POLR2H, UBQLN2, UCN2, ZNF2, RND3, UBE4B, ADSS2, MT-CYB,
NAGS, TOMM22, LRPPRC, LYRM2, KRR1, TK1, MTREX, SOS2, H2BC3, CST4, BBS10, DBNDD1, RNF223, EXOSC3, RAD51AP1, STX16-NPEPL1, CCDC136, ICMT, PIGY, PABIR3, TMEM258, WIPF2, DDC, BFAR, ARV1,
CBLC, AJAP1, EHMT2, TSGA10, ADGRE1, UBXN2A, THAP9, MAFK, HRH2, CD276, SAPCD2, USP39, CMTM8, SCN4B, SETD1A, H4C1, ZNF843, KLF2, ZNF114, STEAP4, DPF3, CTSL, SULT6B1, DSG3, MYO1B,
FGF14, USP28, ERCC6L2, RAB30, PFKL, ID1, PRPF6, C9orf78, SUDS3, ARL6, SERPINA3, FOSL2, DYRK2, CHKA, DIPK2A, SCAP, ZCCHC24, NR5A2, CYB561A3, ZCCHC10, RBMS1, BANP, EIF4G2, PRIM2, DERPC,
CERS4, MEX3C, TLK1, MRPL34, RPRD1A, KATNAL2, APLP1, CCDC38, SNX30, PAX9, ANKRD35, ATP5PB, BIRC3, TBC1D2, ARID1B, FKBP7, DOC2A, ZBTB4, L3MBTL3, CDK8, TERF2, LRRK2, GUCA2A, BCL2, SPOUT1,
MTHFSD, PDZK1IP1, TAF6, AKR1A1, LYSET, LARS1, KDM3B, CRELD2, GALK1, MAPKBP1, HIP1, COPS8, ATP1A1, IFT88, ZNF517, DHFR2, LCMT1, TLL1, CAPNS1, EMC7, TTC17, PMM2, FGA, ERLIN2, RMND5A,
ISL1, FLRT2, PRCP, GPR35, SHC1, PPP1R13L, DKK2, FZR1, DDX31, ZFHX4, CDKN2A, LRP11, SMAD7, DHX40, ATP8B1, IL7, PUS7L, AP2M1, NUDCD1, FBLIM1, CCDC142, ASB1, RRP1, FADD, FRS3,
KLK13, GOLGA6L2, BUB1, OSBP2, TOP6BL, SLC7A7, CTDSPL2, ARHGAP18, PUM1, PARP8, TRABD2A, PGAM5, RPLP2, MRPL1, TNFAIP3, C10orf105, TAFA2, ETFRF1, LYAR, NUMB, PRICKLE4, FBF1, ARL1, TMED1, TSPAN8,
DDX41, PPIP5K2, LGALSL, CFAP45, CSTB, GIPR, SSC4D, TMEM134, SRP19, LRRC8E, TEX22, CABP1, FANCB, SAE1, PALM2AKAP2, MINPP1, CCNG1, FASN, FNBP1L, DTX3L, ANAPC5, UBE2L6, DLL4, KRIT1, GHITM,
AMER1, PLD2, MYG1, POGK, PIK3AP1, GCSAM, ZNF132, GRHPR, PTP4A1, CXADR, AKR1B1, ARID4B, KLHL24, FBXL19, PTPN14, PLB1, PDCD5, SREBF2, CHAC1, C1orf122, CCSER2, CLSTN3, BLOC1S2, GORAB, ATG101,
EHD2, BCLAF1, DAP3, MTHFD2L, FANCE, NDUFB11, SLC6A13, CAPRIN1, AZIN2, ST3GAL1, JMJD6, MARCHF2, MAML1, PJA2, SLC18B1, FGD6, MDGA1, ZSCAN31, FANCL, NPTN, HTR5A, C2CD3, SLC12A2, KNL1, HSPB6,
STAR, ZC3H6, ANKRD42, CFAP99, ANLN, EEF1E1, CABLES2, PCBD1, FBXO38, SDR16C5, ACAP2, AGO2, TP53INP2, PIK3R4, PDCD10, SLC22A15, GDF5, NUDT6, CHN2, VPS54, R3HDM2, RWDD3, ANXA2, CENPU, KRCC1,
STMN3, FST, TOR3A, BBS2, SHQ1, GOLGA1, FEM1B, SMIM12, FOXL1, ALDH3B1, PTPRO, TENM3, ATP2B1, CFL2, MDFIC, PCDHA7, TMEM248, MRPS11, ADPRHL1, SDC1, COQ9, DEPDC1B, RNF135, RPL28, ZNF92,
RTN4, ANKUB1, RPS9, KAT8, CGAS, ARK2N, IMPACT, NOTCH1, IFRD1, GSPT1, ARL6IP1, RNF207, TMEM14B, CCDC32, SMC3, DUSP12, GPR152, ADGRE5, PPP1R2, EIF4E, TMEM115, SGSM2, SLC37A3, KAT14, SAMSN1,
TOP3B, TPT1, RNF115, MOB3C, FYRD1, KDM1A, GPR84, CCNE2, GAPVD1, FMR1, STYXL1, CLCN4, TNRC6A, IRAK3, LHX2, POLR3K, TSR2, CCSAP, PPFIA4, WDR44, CCDC186, THOP1, RYR3, PDE7A, ELP1,
RNASET2, PPP1R9A, RGS16, SATB2, RBL1, ERMARD, CSNK2B, TMEM87B, EPHB4, EPB41L5, MYL4, MRPS18B, LRMDA, RXYLT1, EMSY, NCAPH, SYNJ2BP-COX16, PEDS1-UBE2V1, YOD1, PEX16, APBA2, PKM, ATXN1, CCS, SNRPC,
TMX1, OCLN, EEF2K, EPB41L3, HNRNPUL2, SDR39U1, PARP4, FAM151B, PDZD9, RPP30, FOXP4, ZNF562, SFR1, XYLT2, DKK1, IFI27, SYNPO, NUDT16L1, PPP1CC, KDM8, ZNF510, ADAMTS1, CFB, SAMD9, AARS1,
GJA3, ARAP1, IFITM2, KANK2, ARFGAP2, ARL4A, EMC9, ALG6, SLC10A3, PSMC3, CPT1C, CD163, PPP1R16B, SMARCA2, PYCR2, INSIG2, PEX11G, SEC22B, CTDSP1, LMBRD2, RTL6, BCAR1, TROAP, NAF1, CAPN15,
MYL5, CNOT12, DRG2, C8orf44, KIF4A, ZNF580, CSTPP1, EVPL, CCDC59, EFCAB5, C19orf53, TTBK2, ORC4, TADA3, FAM131C, ANKRD13A, SLC1A5, RFLNA, CS, RMI1, ITGA7, TDP1, NCOA2, CLDND1, AQR,
MAP3K3, COQ5, ZMYM5, MEGF9, FNTB, GDPGP1, PRR5L, DLGAP4, SMIM20, SH3BP2, MPZL1, USP17L24, SEM1, CLUH, MOB1B, CLN8, TECR, PPP2R3B, MAPKAP1, SHOC1, RAB25, FERMT2, MRPL45, GPR146, ARHGEF10L,
IMP3, ATG2A, CFLAR, CDH3, TMEM97, VPS51, TMEM131L, ZCWPW1, APPL1, CDKN2D, ROGDI, ODAD1, TCEA1, RAVER1, DENND10, TRAPPC13, SCARB2, ZNF343, AGTPBP1, NDUFA13, RPL36A-HNRNPH2, FAM174C, POMT2, PSMF1, CNPY2,
MRPL39, HEMK2, LDHD, TIGD7, KRT15, SLC11A1, ECM1, RAD17, SLC34A1, ALKBH8, ILRUN, CCL21, DYNLT2B, YES1, STX7, PSMG1, APOL3, COPG1, BCAR3, FHIP1A, XPOT, CCDC97, ZNF772, VCPIP1, MEGF8,
PTPN21, PLXNB2, MORN4, SHFL, MED18, BRD3, HYCC1, RPL27A, AIFM2, VAPA, RXFP1, HYOU1, IGFBP6, NECTIN4, UQCR11, KIF19, TRGV1, SMG5, MRC1, SSR3, LRCH3, WBP1, SLC25A20, CPTP, NDUFV3,
LCLAT1, MOGS, CDK12, TAMM41, PRKAA1, UQCRH, KRTAP4-6, SMG7, ZNF383, MSTO1, IFT172, RIC8B, AP5M1, LYST, PRDM4, SNX8, FANCM, CELSR2, GTF3C2, SMIM19, ALG10, BBS12, NAGPA, ERBIN, GDF15,
TRMO, ODAD4, PIAS1, PTGER3, SLC13A3, ZMAT2, LURAP1L, ADAMDEC1, IFI44, MOB4, RNF128, MECOM, UBE2F, POLL, WDR49, P3H3, SSH3, IFTAP, FAM216A, C6orf141, TOB2, RALGAPB, TRIP11, FAM234B, ATPAF1,
ARPC4, VPS4B, RRP1B, GPR107, SIPA1L3, OGDHL, POR, FOXN2, ERAP2, MMADHC, SNAPC5, NLRP3, ELOA3DP, OSTM1, OSGIN2, UBTD1, TATDN3, SEL1L2, NOLC1, CRTC3, ETFB, SLC25A26, TSR1, HOXA4, GMIP,
DDAH1, SH2B1, DCTN2, ZNF449, ZC3H10, KCTD18, KNOP1, TRIM7, IDH3B, CSRP1, DIDO1, CENPS, ABHD3, ZNF280B, VARS2, CDC50B, EIF2A, BCL2L14, TBX6, AATF, PUSL1, CTDSP2, GMFG, RND1, TBC1D2B,
ZNF860, BRIX1, RANBP6, ARHGAP9, TXNIP, JRK, LYPLAL1, INPP5A, AVL9, ZNF808, VCF1, TIMM23, SH2B2, GNAS, MSANTD2, IREB2, B4GALNT1, WDR54, EIF1B, UBQLN4, KIF13A, APMAP, ARHGEF3, CREB3L3, NOP56,
NOP10, ZBTB32, RNF126, DNAJA3, PRKAG1, COMMD8, ADAM22, THOC6, SNU13, SLC29A1, NMU, INPP4B, ADM, TNFSF13, HOOK2, OR2W3, ZMIZ2, TMEM128, BRCA1, LASP1, IL32, MMP17, METAP1, ANO3, FOXP1,
CAPZA2, MRPS27, FAM187A, C2CD2L, CLPTM1, NDUFAF3, RNF31, TESPA1, HADHA, CLHC1, SEH1L, FAM149A, SMIM26, AACS, FAM32A, TTYH3, FAM221A, HOXB3, ORC2, FSTL4, CETN3, HLA-DRA, BSG, CACNB1, LDHB,
SHARPIN, CCNT2, TIMM44, EEF1AKMT4, SMC2, HOOK3, IER2, EFCAB10, IPO9, RHPN2, RGMB, TRAPPC3, POLR2L, VAV3, AMDHD1, PPIL4, AP1M2, FJX1, POLR1F, ASRGL1, VPS37B, CACTIN, ERGIC3, RGS9, ZBTB11,
FCAMR, C11orf21, YWHAB, MARS2, HMGCL, CAPN14, SRP54, ZNF530, ITPKB, ZNF845, HERC1, ZC3H7A, DOCK4, IL20RA, MINDY2, RPL3, ELF2, CYBC1, MEAF6, CLSPN, BMS1, ADIPOR2, TRMT112, PPAN, KANSL1L,
DDB2, L3HYPDH, NFIC, ATF1, TLE5, PLPBP, ACSM3, BAZ1B, YPEL2, IER5L, TMEM160, EIF4A1, CBL, SBNO1, ANAPC2, PIGC, KLRG1, HEBP2, NT5C2, SPATA13, TRBJ1-3, TATDN1, BTBD7, RPA1, USP45,
ZNRD2, NEK8, VASN, IFNA14, KIF27, ANO10, SLC35F5, CD19, TRBJ1-4, DTD2, SH3BP5, ACTL6A, GID4, BNIP2, ZNF474, TINF2, MTHFD1L, LPO, UBN1, STPG4, NPHS1, CENPM, PITPNA, AGBL3, C11orf52,
TTLL12, ATL2, DAB2IP, NCBP2, ZP3, HBP1, ADISSP, MKI67, LAMA5, TRAM1, TATDN2, WDR25, NUB1, KCTD9, FGF22, RANBP10, NYAP1, HPGD, CCP110, CENPX, KCNJ5-AS1, NFKBIE, DDX43, NDOR1, CNPY4,
ECE1, CPM, SHLD1, CCDC194, MBD4, CDK15, INIP, C2orf42, CDKN1A, VPS29, LRRC36, PHF21A, NDUFAF5, KRT7, CEP135, ATRN, CLGN, TTC39C, ATXN2, FBXL9P, TMUB2, PRKCI, BRAP, CLIP2, CHTOP

Transcription factor: IRF1 (interferon regulatory factor 1)
